Organism: Arabidopsis thaliana
Source: Gene Ontology annotations
Aspect: biological process
Evidence codes: IBA biological aspect of ancestor; IEA electronic annotation

Genes annotated directly (5):
- AT1G45332 (Translation elongation factor EFG/EF2 protein): involved in, IBA; IEA
- AT2G45030 (Translation elongation factor EFG/EF2 protein): involved in, IBA; IEA
- AT4G02930 (GTP binding Elongation factor Tu family protein): involved in, IBA
- AT4G11120 (translation elongation factor Ts (EF-Ts)): involved in, IBA
- RABE1b (RAB GTPase homolog E1B): involved in, IBA

GO term: mitochondrial translational elongation
The successive addition of amino acid residues to a nascent polypeptide chain during protein biosynthesis in a mitochondrion.
Identifier: GO:0070125
Synonyms: mitochondrial translation elongation
Parent terms: is a translational elongation; part of mitochondrial translation
